GO term: central element
Species: Gallus gallus
Database: Gene Ontology annotations
Description: A structural unit of the synaptonemal complex found between the lateral elements.
Identifier: GO:0000801
Parent terms: is a cellular anatomical structure; part of synaptonemal complex
Aspect: cellular component
Evidence codes: IBA biological aspect of ancestor; IEA electronic annotation

Genes annotated directly (6):
- NAIF1 (nuclear apoptosis inducing factor 1): is active in, IBA
- SYCE2 (synaptonemal complex central element protein 2): is active in, IBA | located in, IEA
- SYCE3 (synaptonemal complex central element protein 3): is active in, IBA
- SYCP1 (synaptonemal complex protein 1): is active in, IBA | located in, IEA
- TEX11 (testis expressed 11): is active in, IBA | located in, IEA
- TEX12 (testis expressed 12): located in, IEA
